Disease: Coffin-Siris syndrome 9
Species: Mus musculus
Database: Alliance of Genome Resources disease annotations
Description: An Coffin-Siris syndrome characterized by mild intellectual disability, dysmorphic facial features, hypertrichosis, microcephaly, growth deficiency, and hypoplastic fifth toenails that has material basis in an autosomal dominant mutation of the SOX11 gene on chromosome 2p25.2.
Identifier: DOID:0070057
Synonyms: autosomal dominant mental retardation 27; autosomal dominant non-syndromic intellectual disability 27; CSS9; IDDMOH; intellectual developmental disorder with microcephaly and with or without ocular malformations or hypogonadotropic hypogonadism; INTELLECTUAL DISABILITY, AUTOSOMAL DOMINANT 27
Parent terms: is a autosomal dominant intellectual developmental disorder; is a Coffin-Siris syndrome
Evidence codes: IEA electronic annotation

Associated genes (1):
- Sox11 (SRY (sex determining region Y)-box 11): implicated via orthology, IEA based on SOX11 (Hsa)
